Organism: Mus musculus
Source: MSigDB 2026.2.Mm, Mammalian Phenotype Ontology

Members (256):
Abcb4, Abcg5, Acsl5, Add2, Agbl4, Agpat2, Agtr1a, Ahr, Aif1l, Aire, Ajuba, Alox15, Ank1, Apbb1ip, Apoe, Arf4, Asah1, Bcl2l11, Bcl2l12, Bcl3, Bco2, Bhmt, Bok, Bsg, Btbd16,
C4b, C9orf72, Cabp1, Cacna2d2, Ccl17, Ccl25, Ccne1, Cd5, Cd72, Cdk12, Cdkn1a, Cdkn1b, Chst10, Ciao2b, Cldn12, Col4a5, Coro1a, Cox6b1, Csf1r, Ctdspl2, Ctsa, Ctsg, Cul5, Cxcr2, Cybb,
Cycs, Cyp2c70, Dbnl, Dcaf5, Dcc, Dck, Dhx40, Diaph1, Dido1, Dnase1l3, Dock2, Dusp16, Dusp6, E2f2, Egln1, Egr1, Eif2ak1, Epas1, Epb42, Epg5, Epgn, Epo, Etfb, Etv6, Ezh2,
Fam76b, Fas, Fasl, Fbn1, Fbxo7, Fdx2, Fech, Fer, Foxp3, Foxred1, Gata1, Gba1, Gigyf2, Glmp, Glrb, Gngt2, Gpi1, Gpld1, Gpr146, Grk6, Havcr2, Hcst, Hgsnat, Hk1, Hmox2,
Hsd17b3, Hsh2d, Hspbap1, Id3, Ids, Idua, Il10rb, Inpp5d, Irag1, Irf4, Irf8, Itch, Itgad, Itgal, Junb, Kcnn4, Kif15, Kiss1r, Klf1, Klf3, Knop1, Krt1, Lat, Lbp, Lcmt1,
Lcn2, Ldha, Lgmn, Lipa, Loricrin, Lrrk1, Lta, Lyn, Mapkbp1, Mark2, Marveld2, Mc2r, Mettl23, Mettl25, Mfge8, Mgrn1, Mir144, Mir146, Mir451a, Mlh1, Mllt6, Mpig6b, Mri1, Mtarc1, Myc,
Naxe, Ndfip1, Nelfa, Nemp1, Nfe2l2, Nfil3, Nfkb2, Ngp, Nhlh2, Nisch, Nmnat3, Notch3, Npm1, Npy2r, Nr1h4, Oca2, Orai1, P2ry14, Panx2, Pappa2, Parp2, Pdik1l, Peli1, Pfkm, Pgm3,
Phf20l1, Piezo1, Pla2g15, Pld4, Plekha5, Pomk, Ppbp, Ppia, Ppp1r15a, Ppt2, Prdm13, Prdx1, Prdx2, Prep, Prkaa1, Prkab1, Procr, Pstpip1, Rab2a, Rap1gap, Rasa3, Rasgrp1, Raver1, Rc3h1, Relb,
Rgs4, Rnaseh2a, Rnf115, Rnf20, Rpusd2, Ryr1, Ryr2, Scarb1, Scn8a, Sell, Shmt2, Sirpa, Slc11a2, Slc20a1, Slc29a3, Slc3a1, Slc4a4, Slc7a7, Slfn14, Snca, Spi1, Spic, Spin4, Spred1, Spta1,
Steap3, Stim1, Sval1, Tal1, Tbk1, Timd6, Tlr4, Tlr8, Tmem138, Tmprss6, Tnf, Tnfrsf13b, Tnfsf11, Tnip1, Tnr, Tox, Tpi1, Traf3ip2, Trex1, Trp53, Trpc1, Ttc7, Ttc9, Ulk1, Unc93b1,
Usp21, Vhl, Vps33a, Zcchc17, Zfand2b, Zfpm1

Gene list: MP_INCREASED_SPLEEN_WEIGHT
greater than average weight of the organ that functions to filter blood and to store red corpuscles and platelets
Exact source: MP:0004952
